Organism: Mus musculus (genes given as human orthologs)
Source: Harmonizome dataset Allen Brain Atlas Adult Mouse Brain Tissue Gene Expression Profiles
Set type: tissue
Association: gene-tissue associations by differential expression of gene across tissues
Measurement: gene expression by in situ hybridization

High expression (1113):
PCYOX1, ATOH1, ESYT3, RPN2, FAM217A, NR5A1, BRWD1, S100PBP, SERPINA3, RCCD1, POMC, RPL5, WASHC4, CDHR2, C14orf119, ZFP64, RRH, GSTZ1, RBM6, GATC, RABL2A, KISS1R, CFD, CRX, PRPSAP1,
AGRP, STARD3NL, DDX55, UGT2B10, ANKS6, ITK, POLDIP3, CPNE3, ENO4, GLOD5, TUB, IDO1, AMIGO2, TMBIM6, SGPP1, ZHX1, CD8B, TAF9B, CCT7, MRGPRX2, CLBA1, CSTA, KCNK2, SWI5, NXPE2,
BARX2, TOMM20, TMEM35A, MBOAT7, SETDB2, TEAD2, ETS2, CBX5, TMEM179, RNF138, ERP29, PLAGL1, VSIR, RPL35A, FEZF1, KEAP1, PLXNC1, EMC3, LARS2, MCFD2, DPP7, FNDC9, OTP, GRHL2, ORMDL3,
MCM3AP, TRIP4, ADAMTS1, NLRP5, OPRL1, GTF2H2, PRKD3, SMC5, DYNC2H1, RPS19, ISL1, PPP1R9A, FBXO10, MOB3A, IL17RE, SND1, ZMYM4, GTF2I, RPN1, MEOX2, SLAMF1, SDC4, N4BP2L1, CYP21A2, EFNA5,
P3H3, FZD5, P2RY6, DHCR7, TMEM248, KANSL1, LTF, ANAPC5, POPDC1, DCLRE1B, SENP7, NPY, UTF1, SSH3, CDH2, SSR1, TCEA3, ARMCX3, TXNDC5, COQ8B, GPS1, TP53RK, LCN2, TARS1, SPINT2,
DIO2, HERC1, CRABP1, NT5DC2, RTL5, BLCAP, SLC22A13, TSLIG3B, SSBP4, GALNT16, PRPSAP2, RP1L1, SELPLG, HM13, DDX19B, PLEKHA3, PKD1L1, SST, RPL3L, VPS13C, DISP3, ASB4, NXF1, ASCC2, COPZ1,
FKBP6, KISS1, TNRC6B, AKAP8, CTSS, TMEM190, MRPL32, GPC4, PCSK1N, TOM1, USP27X, LONRF3, TNPO1, C9orf152, C19orf53, CFAP418, HES1, ATG16L2, ACP2, PRPF3, LRR1, RETN, GNB2, ALOX12, RPS12,
IGSF23, COG2, SPTLC3, H2BC4, LSM14A, TPP2, GPX3, VAV1, EARS2, GTF2H1, KARS1, TUBG2, MOV10, LGALS8, CCN4, ARHGDIA, VIL1, RAB27A, EIF4A3, OMP, TOP3B, GCC1, KLHL36, CYP24A1, TMEM80,
FCRLA, USP11, TIMCC, HOOK3, CAMSAP1, CCDC8, BTNL2, ZSCAN20, CXCL10, CUL7, PRKCSH, REV3L, GTSE1, FRZB, SLIT2, CMTR1, FOXJ3, CITED1, GASK1A, ARHGAP36, SLC2A4, PLIN5, GUCD1, GET1, GARNL3,
TFCP2, TMEM9, ADCY6, ZNF346, TAS2R40, ASB6, SLC6A6, TRO, GPR35, HOXD10, AR, PRSS41, TSLIG2, LIN7C, FAM193A, HNRNPD, HOXA3, ULK3, DAAM1, SGCE, DNAJC17, FAM32A, IL7, EIF4E3, PRSS50,
SEMA4F, GPR85, RYBP, GPC3, RPS7, CSTF2, CMBL, LAMA4, DDX39B, NPY1R, IL27RA, SPEF2, MORN1, SYNGR3, GPR149, NOP58, ADCYAP1, GRAMD1A, SQSTM1, SPATA24, RIPK3, MTNAP1, ASCL2, GCA, PLAC8L1,
AADAT, AIMP2, GNAI2, PGR, SMTNL2, ECEL1, GALNS, MYOZ1, MLC1, TMEM209, CACNA2D1, ARMC10, B4GALT3, MYG1, ADGRL2, TRIM28, SYT5, MRPS23, LRCH2, PARP8, CCDC15, SPMAP2, MS4A8, CNN2, WFDC8,
LMAN1L, HSD17B13, CDH4, FAM227A, AFF4, ISLR, HEATR1, SPTSSB, SPATS2, MESD, DNAAF2, G6PC1, KPRP, ABHD5, SIX1, RNH1, TOP3A, NPDC1, STXBP2, PLSCR3, MKI67, MAEL, CD86, ATG10, SLC38A5,
CPSF4, POLR1D, NAA20, PFDN2, NOL3, FBP1, SMTN, GSTP1, ABCC9, DPH7, TAPBPL, NGB, TCEA2, DOK2, RNF180, CYB5B, STARD7, BCL2L10, CUL4A, TBC1D10C, DNAJB4, FASTKD4, NUBP2, L2HGDH, AGL,
PAK3, GDPD2, CAAP1, PRDM6, LIN54, PDIK1L, REXO2, POU5F2, SFXN2, PNMA8B, CENPN, N4BP1, RNPS1, GGCX, AHCY, USP43, CDKN2C, CNOT10, COLEC11, NUP88, HDAC6, PEG10, MAGED1, RPP21, RPS25,
RPS15, TEX9, C11orf91, AIF1L, MASP2, RNF139, ZMYM3, CD300LD, EFHD1, SLC26A8, NUP58, PGM2, GNPAT, NAB2, TMEM176A, DCAF12, RAX, MTIF2, SEZ6L, MPG, DLK1, CROCC, TNFRSF8, STAT3, DDX5,
COQ4, PYROXD2, GOLGA5, JAM3, BMP15, LRPAP1, MEMO1, GALNT1, EGFL7, ESR1, PSMB4, CCDC77, TRAPPC5, ANKRD10, CNOT6L, CD200, EID2B, DPH6, NIT2, PPCDC, VKORC1L1, ATIC, TERF1, BAG2, FAM178B,
PP2D1, MEST, PLSCR1, TUT1, C1GALT1, SENP8, ALKBH8, FOXJ2, ZNF8, MRPL43, MANSC1, ZMYM5, SAP18, HEMGN, MAGEL2, MPZL2, ITIH3, DNAJC11, HACD4, LY6D, PAPSS1, CASP4, KMT5B, ZNF551, RAB22A,
SIRT4, CD44, PSMA8, ALOX12B, SNX3, PHKB, KIF15, SPRYD4, SLC13A5, RPS6KA6, ANAPC4, TTC24, MED7, FOXD4, TMEM150B, SULT1C3, PXYLP1, RPS3, PECR, DPM3, SDC2, FCER1G, SEC61A2, VPS50, GLO1,
CIMAP2, DYRK1A, THAP1, ALPK3, FSCN2, CCL24, MTMR10, C2orf68, ZSCAN10, CA8, BBS10, TMEM175, CCDC80, DERL2, OCSTAMP, MORF4L2, C16orf54, ALDH9A1, NLRC4, KCNA5, BCL2L14, ADISSP, HPDL, WDR72, TMEM185B,
WNT8A, OAF, CENPQ, ILF3, MMP7, SPINT1, LCA5L, NOP56, OTOL1, ZFYVE27, TRA2B, KLHL10, RPL21, LANCL1, RIOK3, STAB1, EXOSC7, SLC6A19, IFT27, ART4, MEPCE, TMC4, SLC5A3, SSR3, TMEM164,
EYA1, KHDRBS2, ARR3, CELSR3, SOX11, DRAM1, PDIA3, BTLA, SELL, YME1L1, POU2AF3, DNAJC16, FOXB1, ZNF580, RPS21, ACOT12, ITGA10, CMTM4, DES, IRF1, MTX2, MTMR9, RCAN1, LYRM2, EPM2AIP1,
LEP, KMO, CTSV, SCRG1, VPS52, BYSL, ALPG, LY9, RIC1, TOMM6, YTHDF2, SLC29A3, MATCAP2, RGS3, LRRD1, MAPKAPK5, NSUN2, ID4, CHAC2, PTPRN, SOX12, MAJIN, ACIN1, PRRC2B, ODF2L,
PLXNA3, ME2, DNAH1, DDRGK1, IGSF1, C1orf56, CNIH2, ADGRL3, MKNK1, INTS3, RNF121, GTF3C2, TRIR, CST11, GAMT, TSHR, ADAMTS3, PCSK1, RAD51B, SURF4, HBS1L, MATN4, DONSON, TSLP, VEZF1,
CLDN4, VTI1B, CRTC3, HTR3B, EIF3M, N4BP2L2, HYCC1, KMT5C, CSPG5, FBLIM1, DTX2, MKLN1, GLYR1, OSGEP, ILKAP, FSCN3, TRDN, NUCB2, PPY, CORO1C, CLRN3, TMEM176B, MED8, ISYNA1, CDX2,
IFT81, LY6H, PPOX, CAV3, USP1, HSD3B7, QRFP, RD3, CYBB, VMA22, PIERCE2, CCDC137, TMEM40, PMVK, SLPI, GRB10, SUPT6H, PCTP, AGPAT5, SLC22A17, CFAP410, SLC49A4, XIRP1, NR3C1, ARHGAP24,
COMMD8, VPS37C, NXPH3, IGFBPL1, EPYC, UBE2Q2, MROH7, PNLIP, NIPSNAP3A, TIPIN, ELOF1, ANXA13, TNRC6A, TMEM183A, SMAD5, MED21, RPS6KL1, STX3, UGT1A3, SPEM2, GOLM2, NMRK1, UCK2, BTG3, GAL,
ECI1, C7orf25, PODXL2, SLC5A9, TMEM128, ZDHHC12, HES7, LIN28B, EPOR, ZAN, SDSL, LRRC45, CYP26A1, IST1, ENTPD2, MAP3K19, HSPA1L, ODAD4, MACIR, MPO, BAZ2B, RPS26, CRYBG2, SCN7A, SASS6,
OXLD1, FGFR3, TFAP2B, CHIA, NME8, GDPGP1, MAN2C1, RPS2, RDH12, CCDC138, GPR101, TRMT2A, NOTO, ZBP1, AS3MT, OGFOD1, AXL, GIGYF2, GCLC, NAPRT, SMCO1, CCDC187, BCL2L12, PLEKHN1, EFHB,
MBL2, MTM1, GHRH, ADAM28, REEP6, ACCS, MED27, GLMP, JAK2, HOXB6, SMIM3, RAB11FIP3, RIPPLY3, SLC5A11, TMEM67, FLNA, MTHFR, DICER1, CD5L, VPS11, FGF19, HYAL1, DYRK1B, RPL30, CAMK1G,
EIF2B2, MEIG1, KCNV2, PPP4C, IL4, SYTL5, ERCC8, HAUS8, ALDH16A1, ITGB5, HYAL3, RPF2, CHD2, BAIAP3, GPRASP3, PARP9, HDC, MAP3K1, INTS8, CYB561D2, C5orf63, RMDN2, MC3R, FIBP, EMC6,
MARS1, GEMIN4, PDYN, GNB3, ZG16, STEAP3, SRSF2, ZNF410, ACP1, MICU2, RPL15, HSPA13, AARSD1, SRSF10, CHTF18, ERP44, GATA2, CDK20, DLL4, RPL37A, FAM53C, VPS53, RBM14, TUBAL3, CXCR2,
PIGL, MOSMO, PSME1, GPR142, RPS24, MIA2, UGT2B28, SFPQ, SCAMP4, SYDE1, STX16, RASA1, CDH13, SDS, ERN1, IL1RAPL1, RHBDD2, ZDHHC20, BRD3, ESRP1, TMT1B, CTH, ITGAM, SOX6, LTC4S,
ZBTB5, IGF2BP2, TP53, RANGAP1, CDC73, MYCBP, VAT1, BRMS1L, MFAP2, BANK1, FLT1, NLRP9, TNPO3, PRND, C18ORF21, HNRNPF, GRHL1, SERGEF, SLC25A32, PTH, NRARP, SLC15A2, UBASH3A, EGF, PDGFC,
RPGR, RNPC3, DCDC2, NR0B1, AKR1D1, TMEM161B, RNASE1, IFRD2, NDUFV3, RAB3IL1, CD96, LZTFL1, FAM110C, MTARC1, CPSF7, SIGIRR, PEX5, TCEAL9, LAT2, TMEM171, TMEM89, ETFDH, BRD1, RNF8, SRSF9,
CTDSP1, TBC1D32, SEC61B, S100A6, LYSET, LAT, ZFYVE19, WDR27, APPBP2, CRLF2, GPC6, F3, ALG14, MGAT1, CRYZ, GPR171, UBP1, RFXANK, RAD51, DENND1A, GET4, KRT40, CDRT4, NDN, RSPH6A,
MAIP1, CFAP95, ASB7, DYNC1LI1, GJB5, CCL2, ADAM29, RFC4, OR13J1, AQP9, GRB7, GRIK5, DNTT, AAMP, XRN1, GATA5, DHX34, PELI1, SLC67A1, SFT2D2, MARCO, RNASE10, RBBP8, PLEKHF2, SNRNP70,
MYL12B, UPF1, HNF4A, CMTM8, TMEM266, EIF6, PHTF2, FBXW5, VKORC1, LUC7L, FAM53A, DNAJB9, ZDHHC4, PRG3, CIAO1, NMU, SCNN1A, SERPINA1, JPH2, METTL8, SLC14A2, RECQL5, NAA80, PKP3, LRIG1,
RIOX2, LRRC52, OR13A1, ACADVL, SDF4, PXN, RDH16, CEP68, DDX3Y, KIFC1, BSND, RNF144B, THBS3, ARVCF, THOC3, TNXB, AKR7A2, ECH1, MOGAT2, LRRC8D, TSPAN10, BAIAP2L1, MMP11, METTL22, FBXO17,
NIPAL2, USE1, RPL8, ENTPD6, ZNF383, SLC38A10, CLHC1, RCC1, CYP1A1, CUTC, ADAMDEC1, NENF, CFAP68, TRAPPC12, AATF, PRR5, TBL3, JMJD8, BIRC6, TAC3, BLK, WSB1, SLC35F6, MYD88, NAGA,
AGA, CPA4, ANKRD34A, ERLIN2, SDCCAG8, JAM2, MNS1, DAPK2, HSPB7, RANBP10, SLC33A1, FGF23, FGD6, TOR1A, TEAD1, FRAT2, LCA5, TXNRD2, FAT4, BEX1, RCBTB2, FAAP100, LUM, USP4, TM9SF1,
ABR, TMT1A, DNASE2, ADM, DEGS2, MYCBPAP, TGIF2, MTERF4, RNF111, TSR3, OBI1, PANX3, PITHD1, HNF1B, NYNRIN, IP6K2, SUB1, TBPL2, TMEM9B, P4HTM, HTATIP2, FGL1, ZCCHC18, NLRX1, CHD1L,
COL6A2, EID1, TTC8, C19orf47, CA3, ITGB1BP1, GGA2, GRAP2, C2, NAA35, NFX1, FCGBP, CD209, PHOSPHO2, TRAIP, TREM2, PCSK9, CHSY1, ACSL1, ERMAP, MOGAT1, PSME3, CTDSPL2, GSTM2, B3GALNT1,
ODAD1, ACP6, UCP2, F2, LRRC42, SOD3, TOR1AIP2, NUF2, MAPK3, RNF170, MRGPRE, USB1, ACER3, CTSK, SNAI3, ZHX2, FGFR1, RNF213, PDIA6, ERG, BET1L, CALB1, RPL19, NPY2R, THNSL2,
ALKBH3, CXCL17, OPHN1, ELF1, TYR, SLTM, DERL3, SLC16A10, NDUFC2, CD38, LRRC10, CD109, CPA1

Low expression (489):
TRIM14, RHOBTB1, POLR1E, DMRTA1, ZNF526, SORD, C8A, CLGN, JMJD4, C15orf61, NUDT22, RASL12, CHRNA5, HOXB5, ORC1, F5, SEMA3E, INPP5E, SLC3A2, DUSP23, STAT2, RECQL, TFIP11, RAPGEF5, FBXW7,
SUN2, EIF2A, PROS1, SYT7, ANKRD34C, PITRM1, SLC25A13, CLMP, INPP5J, VGLL3, TMEM230, KCTD18, AFAP1, FMR1, SGK2, YBX2, MAP3K13, TAX1BP3, MINDY3, DEXI, HEATR3, ZKSCAN3, TRADD, PXMP4, MSL1,
CXXC5, OARD1, PLCH1, CARF, FN3K, IGF1R, AOC3, GARRE1, MCU, RPS19BP1, KLHDC7A, GLS2, PRPF40B, C11orf87, TRIM16, PDE12, CFAP126, GTPBP3, KLK14, NDUFV1, REEP1, FURIN, TRIOBP, IFT20, TTC21A,
UNC79, MLLT6, TULP1, GCNT3, ADCY9, PANX2, STK39, TMEM120A, ATP2C1, FIZ1, LGI2, CORO6, HOXC5, TCHHL1, PTPRE, DDIT4, LRIG2, SPHKAP, GID4, MMP10, PSPN, MGST3, TRNP1, NXPE3, SCAMP2,
YWHAG, TRMT2B, ARAP3, RAB37, NABP1, NCAPD2, MBD3, SAMM50, DIAPH3, B4GALNT3, HNRNPH2, SS18L2, KRT32, SPATA46, LTB, DHX38, PTK7, FBXW9, CHM, ACYP2, TBL1XR1, CBR4, FNDC5, ASXL1, KLHL38,
PPIL4, ZFTRAF1, KRT222, LDAF1, PLAU, CDC40, OSBP, CPEB3, MROH6, PPP2R2D, KDM3B, TCAP, YRDC, SGMS2, PMEL, LOC101928220, TMTC2, IL13, ZNF688, PIN4, CYTH3, INSRR, SLC35C1, CDK11A, TLK2,
RGS7BP, ARHGAP44, IL17A, CSGALNACT1, AGK, TNKS, MTERF1, CENPL, NEK6, ST3GAL5, ARHGAP10, MSH2, ASAP2, LPIN3, PXMP2, NUMB, LYST, TMED5, NCAPD3, SHROOM2, COL14A1, DACT1, TMEM177, SLC29A4, RPF1,
SF3B4, CKM, TJP1, RASSF5, TMEM52B, RAB4A, TMPRSS5, TBC1D5, MGME1, FAM131B, PYGO1, TBX20, CIPC, STXBP4, DCAF6, WLS, C17orf75, TMEM98, PSME4, HAPLN2, PURB, IER5L, NREP, GPRC5A, SGF29,
OXR1, OR13D1, UBALD2, ATP5MJ, CCDC43, PTTG1, FABP2, TTC16, SH3PXD2A, RGS6, LIN7A, CPLX1, ST13, MGAT5B, TCEAL5, TMEM151B, ASB13, PC, ARPP19, RAB38, HAPLN1, RYR1, CDK6, ZNF606, CACNG7,
C1orf216, CCDC33, GPR160, UQCRHL, RHOU, PPHLN1, GPD1, CCDC60, ST8SIA5, SLC50A1, CD207, SLC75A1, PRDM2, NSMF, HOXD1, RAB11B, CACNG3, LAMA5, BCL2L15, NDUFAF4, C6orf120, KCNJ11, LZTS2, EHD3, EID2,
KCNA1, DOCK9, SYNDIG1, FKBP2, NAA50, WNK4, ASB11, MRS2, ATG9A, RTF2, FKBP8, KCNS2, PPP3R2, BDP1, EHBP1, FBXO27, MIEF1, RNF145, MYO1D, PDS5A, JAKMIP2, NAPG, FLT4, SACK1D, EIF2AK3,
SKP2, FGF5, RASGRP4, PYGO2, NRIP3, GAPDHS, MICALL1, PAX5, C1QTNF5, PIH1D1, SORT1, KDM7A, SGCA, SPA17, TMEM178A, ACVR1, DCP2, PI15, PCDHB11, ANAPC11, MEF2A, WDR36, CASZ1, CNMD, CDH19,
APOL2, RNF43, CDK16, TRNAU1AP, KRT16, PPM1J, RPGRIP1, CADPS, RPS18, PTCD3, TRIM47, OR11A1, TGS1, NKIRAS1, TUFT1, ACOX2, ROBO4, TIMM10, BAG5, GPR63, ZNF804A, RNF146, ANKS1A, GPR158, KCNC3,
SFMBT1, MED23, TUSC1, MDGA1, SEC14L3, UBE3C, FGF21, WDFY2, THEM6, CCDC102A, ASAP1, CCSER2, PRRG2, IGFBP2, QTMAN, GIPC2, FAM135A, TPCN1, ADRA1D, MEGF9, TM4SF1, ACR, FANCA, HMGCR, TLR5,
AARS1, ST3GAL6, HEXA, MSANTD4, HACE1, PISD, STARD6, RNF34, RAI1, NAXE, NDUFAB1, LYPLA2, TRAK1, JMJD6, KIT, HNRNPK, GALNT6, RNFT1, SMARCAL1, PSMD11, PRKCB, SLC25A53, CAP2, CNGA1, SELE,
PTGES, GLRX, PCDHB3, ZNF646, PHF24, DGKE, TRMT13, KHDC4, TP53INP2, CDCP1, KLHL7, TECRL, CHST14, TMEM151A, PRRT3, TRIM37, NMNAT2, ZAR1, KLHL18, TMEM26, POLDIP2, PKLR, KCNA6, KDM5C, TXNDC8,
USP31, THAP12, ZDHHC8, MAX, AP1S2, ATF7IP2, ATP5MG, HMX2, ZBTB17, MAP1LC3A, OR5I1, CPA2, SF3B5, MUTYH, TPI1, SERTAD1, UBAC1, PARP1, IPO8, ECHDC2, PPP1CB, EIF5A2, UBE2G1, MED24, APBB2,
RASGEF1B, DCHS1, OLA1, ZBTB38, SVIP, RPS6KA1, OCIAD1, ARSJ, FITM2, TECPR2, GSAP, PLPP4, PYROXD1, LOC100132146, ACTR6, VRTN, ZNHIT1, RABEP1, CRLF1, BLOC1S4, CLEC6A, PIP4K2C, SCN4B, ERRFI1, CLTC,
TIMM21, PPARGC1B, PTPDC1, CNOT11, EXTL2, ELMOD1, WASF2, SFMBT2, EHD1, SPIRE2, PPP1R1B, BFSP2, CENPU, MYO18A, ABCA5, SLC17A7, YBX3, EML1, PEX5L, TRIM23, CRYBB3, FES, SIRT1, ACER2, LATS2,
MRPL55, PARP2, PARD6A, DUSP7, ZBTB42, NRN1, TLK1, RAPGEF2, PCYT1B, CBY2, STAR, WDR62, PCYT1A, MFAP4

Gene list: central part of VMH
